GO term: mitotic nuclear membrane biogenesis
Species: Nakaseomyces glabratus CBS 138
Database: Gene Ontology annotations
Description: A process in which the nuclear inner or outer membrane is synthesized, aggregates, and bonds together during mitotic nuclear division.
Identifier: GO:0101026
Synonyms: nuclear membrane biogenesis involved in mitotic nuclear division
Parent terms: is a membrane organization; is a nuclear membrane biogenesis; is a mitotic cell cycle process; part of mitotic nuclear division
Aspect: biological process
Evidence codes: IEA electronic annotation

Genes annotated directly: acts upstream of or within, IEA (5):
CAGL0E06138g, CAGL0I09812g, CAGL0K09570g, CAGL0L10780g, CBF3D
